Organism: Homo sapiens
Source: DisGeNET, all sources
Class: Disease or Syndrome

Score 0.1 to 0.3 (2):
GJA5, NPPA

Score below 0.1, mostly text-mined (5):
MYL4, GJA1, PRKCA, PRKCB, PRRT2

Disease: Atrial cardiomyopathy
UMLS: C4021885
